Cardiac hypertrophy
Rattus norvegicus, miEAA, MNDR mature

microRNAs (2):
- rno-miR-3557-5p
- rno-miR-485-5p
